Organism: Bos taurus
Source: Gene Ontology annotations
Aspect: molecular function
Evidence codes: IEA electronic annotation

Genes annotated directly (2):
- ABCC8 (ATP binding cassette subfamily C member 8): enables, IEA
- ABCC9 (ATP binding cassette subfamily C member 9): enables, IEA

GO term: sulfonylurea receptor activity
Combining with sulfonylurea, and transmitting the signal from one side of the membrane to the other to initiate a change in cell activity.
Identifier: GO:0008281
Synonyms: sulphonylurea receptor activity
Parent terms: is a transmembrane signaling receptor activity
